Macaca maura: curated Gene Ontology annotations
Source: UniProt-GOA
Evidence codes: ISS sequence or structural similarity

NADH dehydrogenase (ubiquinone) activity (molecular function, GO:0008137)
- MT-ND4L (NADH-ubiquinone oxidoreductase chain 4L): enables, ISS

receptor antagonist activity (molecular function, GO:0048019)
- ASIP (Agouti-signaling protein): enables, ISS

type 1 melanocortin receptor binding (molecular function, GO:0070996)
- ASIP: enables, ISS

extracellular region (cellular component, GO:0005576)
- ASIP: located in, ISS

mitochondrial inner membrane (cellular component, GO:0005743)
- MT-ND4L: located in, ISS

respiratory chain complex I (cellular component, GO:0045271)
- MT-ND4L: part of, ISS

melanin biosynthetic process (biological process, GO:0042438)
- ASIP: involved in, ISS

negative regulation of adenylate cyclase-activating G protein-coupled receptor signaling pathway (biological process, GO:0106072)
- ASIP: involved in, ISS
